GO term: CENP-A recruiting complex
Species: Mus musculus
Database: Gene Ontology annotations
Description: A protein complex that includes Mis16(Yippee family) and/or Mis18 (WD repeat) subunits that is involved in the deposition of centromere specific (CENP-A containing) nucleosomes at the centromere.
Identifier: GO:0098654
Parent terms: is a nuclear protein-containing complex
Aspect: cellular component
Evidence codes: IDA direct assay; IEA electronic annotation; ISO sequence orthology

Genes annotated directly (3):
- Mis18bp1 (MIS18 binding protein 1): part of, IDA PMID:22516971; IEA; ISO
- Mis18a (MIS18 kinetochore protein A): part of, IDA PMID:22516971; IEA; ISO
- Oip5 (Opa interacting protein 5): part of, IEA; ISO
